Organism: Homo sapiens
Source: Alliance of Genome Resources disease annotations
Evidence codes: IEA electronic annotation

Associated genes (3):
- GLUD2 (glutamate dehydrogenase 2): marker via orthology, IEA based on Glud1 (Rno)
- GLUD1 (glutamate dehydrogenase 1): marker via orthology, IEA based on Glud1 (Rno)
- CTSB (cathepsin B): marker via orthology, IEA based on Ctsb (Rno)

Disease: fascioliasis
A parasitic helminthiasis infectious disease that involves parasitic infection of the bile ducts of the liver by Fasciola hepatica or Fasciola gigantica. During the acute phase, manifestations include abdominal pain, hepatomegaly, fever, vomiting, diarrhea, urticaria and eosinophilia. Occasionally, infection occurs in intestinal wall, lungs, subcutaneous tissue, and pharyngeal mucosa.
Identifier: DOID:885
Synonyms: Fasciola hepatica infection; infection by Fasciola; liver flukes; sheep liver fluke infection
Parent terms: is a bile duct disease; is a fasciolopsiasis; is a Parasitic Liver Diseases
